Relations of Homo sapiens PARS2 in MSigDB transcription factor motif sets, through Pathway Commons

PARS2 has its expression controlled by ELK1; ETS1; NRF1.